# intracellular cobalt ion homeostasis

Organism: Candidozyma auris
Source: Gene Ontology annotations
Aspect: biological process
Evidence codes: IEA electronic annotation

A homeostatic process involved in the maintenance of a steady state level of cobalt (Co2+) ions within a cell.

Genes annotated directly (1):
- B9J08_001183: acts upstream of or within, IEA

Identifier: GO:0006877
Synonyms: cellular cobalt ion homeostasis
Parent terms: is a intracellular monoatomic cation homeostasis; is a inorganic ion homeostasis
